Gene set: PMC8101445-mbc-32-475-s003.xlsx-HEK SFXN1 KO-Gene Names EPHA3
Species: Homo sapiens
Database: Enrichr library Rummagene kinases
Study: PMC8101445
Set type: gene sets mined from supplementary tables of open-access papers
Resource: https://rummagene.com/

Genes (788):
GFER, MTFP1, CYCS, NDUFAF4, MRPS14, CKMT1B, KARS1, TFB2M, COXFA4, YME1L1, DECR1, TOMM5, TMEM11, MRPL54, PTGES2, DTYMK, NSUN4, PUS1, GLOD4, CMC2, PDSS1, TIMMDC1, APOOL, RAB24, MTCH2,
MTO1, MRPS22, GNG5B, TRUB2, SLC25A13, MRPS17, LYRM4, GDAP1, RBFA, PITRM1, RPS14, NIT2, PISD, HTRA2, ALKBH1, MDH2, NFU1, GFM2, DNAJC19, SCO2, SLC25A33, SLC25A14, PDK2, FOXRED1, SLIRP,
CPT1A, CPT2, HSD17B4, CBR4, BCKDHA, NDUFA5, ISCU, LYPLA1, ACAT1, GPD2, XPNPEP3, NDUFV2, FIS1, NIT1, ETHE1, REXO2, TMEM65, NDUFS2, GUK1, THG1L, MIMS2, MRPL50, NDUFA2, ACAD11, PPA2,
FAHD2B, NNT, CHCHD6, LYRM2, HSPA9, MTIF2, FAM185A, CHCHD3, ATP5MG, EARS2, PDHB, MRPL1, PYCR2, FKBP10, RSAD1, KGD4, IVD, PARL, NIPSNAP3A, DIABLO, NDUFB3, GOT2, CARS2, MIEF1, ENDOG,
MT-CO2, UQCRC2, COX4I1, POLDIP2, MRPS15, MT-CO1, COMT, IBA57, NADK2, NDUFS1, ATAD3B, FLAD1, POLG2, AK4, AUH, COMTD1, FECH, RMDN3, SFXN2, ACSF3, NT5C, MGME1, MRPL35, MRPL43, YARS2,
TIMM8A, MPV17, HSD17B10, COA4, RNH1, NUCB2, SLC25A32, QTRT1, SCO1, MRPL49, COX6B1, ATAD1, MCAT, DLST, COX11, PDHA1, MRPS7, TOMM40L, MTHFS, MRPL33, SLC30A9, SLC25A25, COA5, NIPSNAP3B, SOD2,
CLPP, EHHADH, MTFR1, ATP5MJ, DLD, FTH1, CRYZ, PARS2, PCCA, GSR, TRMT1, SARS2, SLC25A4, CPOX, NDUFB9, MRPS6, EMC2, RDH13, LETM1, BCL2L13, MFN1, DNM1L, MT-ND5, GPX1, MFF,
TMEM70, MIPEP, AKAP1, MRPL4, MTX1, SLC25A11, PHB1, GAPDH, UQCRQ, SLC25A1, ECSIT, LONP1, MTERF4, SYNJ2BP, NDUFA7, QRSL1, TMLHE, LETMD1, ACSS1, MARS2, METTL15P1, ACP6, OPA3, ATAD3A, SLC25A21,
NDUFA11, NME6, CLIC4, FASTKD2, ABCD3, HSD17B8, COQ3, PAM16, ACSL4, PNPLA8, CHCHD5, PEX11B, NDUFB4, D2HGDH, NDUFB8, TIMCC, MTRF1L, RAB35, TIMM10B, NDUFA12, SQOR, SAMM50, TOMM20, MAVS, IDH3G,
DGLUCY, HEBP1, ATP5IF1, GPT2, HK1, ATP5MGL, GPAM, MTX2, NDUFB11, MPST, MRPS28, MRPS2, AKR7A3, MTHFD2, PCK2, GHITM, NLN, RPL34, DHRS4L2, COX19, ETFA, PDSS2, ACLY, NDUFV3, MRPS27,
NDUFB1, MRPL14, UQCRH, PHB2, MRPS18B, FDPS, SLC25A19, DBI, GFM1, MTG1, ABCB8, DHCR24, MRPL51, MRPS5, MTRFR, OXNAD1, BCS1L, BCAT2, COQ8B, PAICS, KYAT3, METTL15, MRPL24, ACOT9, NDUFAB1,
SDHAF1, ATP5F1B, TIMM8B, COX6C, CCT7, PRDX6, COA3, ECI2, ACAD10, OXA1L, NDUFA8, TYSND1, MRPL40, TOMM22, NAXE, NDUFAF2, MRRF, TIMM21, NCEH1, TOMM34, DDX28, DCXR, MTPAP, MRPL9, MLYCD,
HMGCL, PDP1, MRPL28, MRPL13, SUCLA2, IMMT, NDUFB7, MRPS12, ISCA1, ACAA2, TXNDC12, CMC1, UQCRHL, IDH1, PPTC7, ALDH3A2, FARS2, MRPL46, MGARP, SPRYD4, LRPPRC, PRDX5, TDRKH, ABAT, ABCB7,
SLC25A10, ABCB10, HADHA, CISD1, SPR, COA6, NDUFV1, TMEM126B, TAMM41, ALDH18A1, RDH14, MICOS13, MRPL45, COQ9, ETFDH, FASTKD5, TOMM7, HINT3, RPUSD3, MRPL42, MTCH1, NUDT19, ELAC2, GOLPH3, COA7,
MCU, MRPL20, COX5A, DNAJA3, PRORP, MRPL19, ARMC10, MRPS25, RPUSD4, GLDC, SDR39U1, RIDA, SDHAF3, CS, DHRS1, STX17, MRPL58, MRPS11, MICU2, ALDH4A1, MRPL10, SLC25A12, TRMU, DDAH1, DMAC2L,
TUFM, MYG1, HSCB, RHOT2, CCDC51, COASY, CKMT1A, AKR7L, STOML2, ATP5F1D, GLRX5, OXLD1, DARS2, AGK, MRS2, NDUFAF1, ALDH2, POLRMT, MT-ND1, DHX30, NUDT5, PSMA6, ALDH1B1, BAX, SLC25A3,
ACSS3, COX15, UQCC2, ABHD11, PUSL1, RMND1, PDK1, UQCRC1, MTRES1, FAHD2A, CYB5B, FXN, NDUFB10, CLPB, FASTKD4, HDHD5, MRPS18C, ERAL1, PCBD2, MRPS35, TMEM205, FDXR, MRPL38, MTHFD1L, ATIC,
TTC19, MCUB, AK3, MRPL21, TIMM44, MRPL44, PNPT1, MT-ATP8, NDUFAF7, HK2, AARS2, FAM162A, IARS2, VDAC2, SFXN3, NME4, MUL1, DNAJC11, SURF1, MALSU1, OCIAD2, HAGH, TXN2, UQCR10, FDX1,
DCAKD, UQCRB, TIMM50, TARS2, MRPL27, MRPL32, LONP2, PTRH2, NDUFA10, DAP3, LYRM7, COQ5, ATAD3C, MRPS31, MRPL48, NGRN, BNIP3L, OXSM, MRPL15, LACTB, GTPBP6, GRPEL2, MRPL11, PTCD1, PDPR,
ATPAF2, GSTO1, RPL35A, MCCC1, GSTK1, CHDH, ACSL1, NDUFC1, DHRS4, ACADM, PTGR3, NDUFB6, ATXN2, LARS2, HADHB, MRPS33, TXNRD2, RHOT1, AGPAT5, GTPBP3, ATP5PO, PMPCA, HSPE1, TACO1, SNAP29,
PLGRKT, DLAT, NDUFA3, NIF3L1, MRPL18, TFB1M, TRNT1, AASS, SPG7, NDUFB2, OCIAD1, THNSL1, NIPSNAP1, TOP3A, BID, PI4KA, CISD2, DHTKD1, ABCF2, TIMM9, BPHL, CCDC90B, ACOT7, P4HB, IDH3B,
TFAM, HADH, SLC25A22, LAMC1, ALAS1, MTFR1L, SND1, MRPL22, RPS18, PRDX2, MT-ND4, SSBP1, VDAC3, SHMT2, NT5DC2, TEFM, MRPL57, MAOA, SLC16A1, NDUFS7, MTHFD1, PHYH, TRIAP1, MIX23, ARL1,
MTERF1, MSRB2, MFN2, MRPL30, ACOT13, SLC25A36, ECHS1, RPS15A, NUBPL, MRPL37, MECR, BOLA3, MRPL34, HINT2, GUF1, ATP5F1C, TIMM29, COX5B, HINT1, ATP5ME, SLC25A20, ACAA1, CYB5R3, NDUFA9, MRPS10,
MT-CO3, MRPL53, COX7C, TMEM126A, RDH11, NOA1, CYB5A, NDUFA13, VWA8, COX7A2L, SCCPDH, NME3, COX7A2, NT5DC3, AK4P3, EXOG, MRPL41, HIBADH, SDHB, ECI1, ACADVL, DUT, MRPL39, SUPV3L1, AIFM1,
MRPL52, YBEY, DHRS7B, ACO2, AFG3L2, RMDN1, CHCHD10, ABCF2-H2BK1, FKBP8, GRPEL1, POLG, ALDH9A1, PXMP2, OGDH, NFS1, RTN4IP1, MRPL3, NDUFS8, BLTP2, CAT, MRPS21, ACAD9, TIMM10, COX7A2P2, CCDC127,
SFXN4, MRPS23, FUNDC2, ALDH7A1, GRSF1, UQCC1, LACTB2, GRHPR, NDUFS5, HCCS, PTPMT1, CHCHD4, MRPS26, COX17, BAK1, NDUFS6, PYCR1, LDHB, ATP5MF, PRDX3, NDUFAF3, PLPBP, SDHC, FASN, L2HGDH,
PDE12, SDHAF2, NDUFAF6, MIMS1, DHRS4L1, PDHX, ATPAF1, RCC1L, MRPL55, SERAC1, COX18, MCCC2, ATP5PD, AFG1L, IDE, RARS1, DHODH, SLC25A24, MRM1, PNPO, VDAC1, MRM2, TST, PMPCB, OAT,
TOMM40, GLS, COQ6, IDH2, TPI1, NDUFS3, NDUFB5, SDHA, OMA1, DBT, ISOC2, C1QBP, GTPBP10, AK2, MRPL2, ARG2, HSDL2, MMAB, GCDH, MRPS34, MMUT, SUCLG2, TARS1, TIMM17B, MRPS9,
PDK3, SLC25A15, SLC25A17, PTCD3, MRM3, GNG5, RPL10A, MGST3, SOD1, SLC25A5, MACROD1, TSFM, TIMM13, WARS2, ATP5F1A, ALDH5A1, COQ7, PPIF, PGAM5, ALDH6A1, MRPL17, NDUFS4, MRPS16, MRPL47, MRPL23,
HIBCH, NUDT9, HIGD1A, APOO, MRPL12, GADD45GIP1, MDH1, MRPS24, HSDL1, ABHD10, SIRT5, COQ8A, BCKDK, ISCA2, SMDT1, PREPL, CLPX, NIPSNAP2, PARK7, ECHDC1, SPTLC2, NDUFA6, ETFB, TWNK, HDHD3,
GCAT, NARS2, GATC, MRPS30, GCSH, FDX2, RARS2, ACOX1, ECH1, PRDX4, ACADSB, AKR7A2, FAHD1, MRPS18A, UQCC4, MPC2, PCCB, NLRX1, THEM4, ATP5PB, MICU1, TRMT10C, OXCT1, HTATIP2, TOMM70,
ATP5MK, ROMO1, ACSF2, BCKDHB, SUCLG1, PDP2, CMC4, IDH3A, PRXL2A, HSPD1, MTIF3, ATP5PF, MRPL16
